Organism: Homo sapiens
Source: DisGeNET, curated associations
Class: Neoplastic Process

Associated genes (12):
- AKT1 (AKT serine/threonine kinase 1): score 0.30; CTD; 1 papers
- ALAD (aminolevulinate dehydratase): score 0.30; CTD; 1 papers
- CST3 (cystatin C): score 0.30; CTD; 1 papers
- CSTB (cystatin B): score 0.30; CTD; 1 papers
- CTSL (cathepsin L): score 0.30; CTD; 1 papers
- HES1 (hes family bHLH transcription factor 1): score 0.30; CTD; 1 papers
- NF2 (NF2, moesin-ezrin-radixin like (MERLIN) tumor suppressor): score 0.30; CTD; 1 papers
- PGR (progesterone receptor): score 0.30; CTD; 3 papers
- PTEN (phosphatase and tensin homolog): score 0.30; CTD; 1 papers
- SMO (smoothened, frizzled class receptor): score 0.30; CTD; 1 papers
- MLLT10 (MLLT10 histone lysine methyltransferase DOT1L cofactor): score 0.30; CTD; 1 papers
- BAP1 (BRCA1 associated deubiquitinase 1): score 0.30; CTD; 1 papers

Disease: Papillary Meningioma
UMLS: C3163622
